Organism: Schizosaccharomyces pombe
Source: Gene Ontology annotations
Aspect: biological process
Evidence codes: IEA electronic annotation

Genes annotated directly (3):
- mts4 (proteasome regulatory particle base subunit RPN1): involved in, IEA
- rpn2 (proteasome regulatory subunit Rpn2): involved in, IEA
- rpn3 (proteasome regulatory particle lid subunit RPN3): involved in, IEA

Further genes annotated to more specific terms (18):
- bun62 (WD repeat-containing protein)
- cdc2 (cyclin-dependent protein kinase Cdk1/Cdc2)
- cig1 (G1/S-specific B-type cyclin Cig1)
- fub1 (PI31 proteasome inhibitor domain-containing protein)
- fzr2 (meiotic fizzy-related APC coactivator Fzr2)
- fzr3 (meiotic fizzy-related APC coactivator Fzr3)
- glm2 (ubiquitin-protein transferase inhibitor Glm2)
- mfr1 (ubiquitin ligase Mfr1)
- ofd1 (2-oxoglutarate and Fe(2+) dioxygenase domain-containing protein 1)
- rrp2 (DNA translocase/ SUMO-targeted ubiquitin ligase E3)
- rum1 (CDK inhibitor Rum1)
- slp1 (ubiquitin ligase Slp1)
- SPOM_SPAC17C9.11C (zf-C2H2 type zinc finger protein/UBA domain protein)
- SPOM_SPAC9E9.04 (bcap family protein)
- srw1 (substrate-specific mitotic G1 APC coactivator Srw1/Ste9)
- tor2 (TORC1 serine/threonine protein kinase Tor2)
- ubp2 (ubiquitin hydrolase Ubp2)
- ubp6 (ubiquitin hydrolase Ubp6)

GO term: regulation of protein catabolic process
Any process that modulates the frequency, rate or extent of the chemical reactions and pathways resulting in the breakdown of a protein by the destruction of the native, active configuration, with or without the hydrolysis of peptide bonds.
Identifier: GO:0042176
Synonyms: regulation of cellular protein breakdown; regulation of cellular protein catabolic process; regulation of cellular protein catabolism; regulation of cellular protein degradation; regulation of protein breakdown; regulation of protein catabolism
Parent terms: is a regulation of catabolic process; is a regulation of protein metabolic process
Regulates: regulates protein catabolic process
Child terms with annotated genes: negative regulation of protein catabolic process (7); positive regulation of protein catabolic process (11); regulation of proteasomal protein catabolic process (16); regulation of ubiquitin-dependent protein catabolic process (15)
